Organism: Arabidopsis thaliana
Source: Gene Ontology annotations
Aspect: cellular component
Evidence codes: IBA biological aspect of ancestor; IDA direct assay; IEA electronic annotation

Genes annotated directly (3):
- GTC2 (GTC2): part of, IEA
- HMG (high mobility group): part of, IDA PMID:15546350; IBA
- SPT16 (global transcription factor C): part of, IDA PMID:15546350; IEA; IBA

GO term: FACT complex
A histone chaperone complex that facilitates nucleosome disassembly and reassembly upon DNA or RNA polymerase passage.
Identifier: GO:0035101
Synonyms: Facilitates chromatin transcription complex
Parent terms: is a transcription elongation factor complex; part of chromatin
